# CysB iModulon

Organism: Escherichia coli K-12 MG1655
Source: iModulonDB, dataset precise278
Method: independent component analysis of an RNA expression compendium
Expression variance explained: 0.09%

Member genes:
- iaaA (b0828): isoaspartyl dipeptidase proenzyme [Amino acid transport and metabolism]
- gsiA (b0829): glutathione ABC transporter ATP binding subunit GsiA [Inorganic ion transport and metabolism]
- yciW (b1287): putative oxidoreductase [Function unknown]
- tcyP (b1729): cystine/sulfocysteine:cation symporter [Intracellular trafficking, secretion, and vesicular transport]
- tcyJ (b1920): cystine ABC transporter periplasmic binding protein [Amino acid transport and metabolism]
- cbl (b1987): DNA-binding transcriptional activator Cbl [Transcription]
- yeeD (b2012): putative sulfurtransferase YeeD [Post-translational modification, protein turnover,and chaperones]
- yeeE (b2013): inner membrane protein YeeE [Function unknown]
- cysK (b2414): O-acetylserine sulfhydrylase A [Amino acid transport and metabolism]
- cysM (b2421): cysteine synthase B [Amino acid transport and metabolism]
- cysA (b2422): sulfate/thiosulfate ABC transporter ATP binding subunit [Inorganic ion transport and metabolism]
- cysW (b2423): sulfate/thiosulfate ABC transporter inner membrane subunit CysW [Inorganic ion transport and metabolism]
- cysU (b2424): sulfate/thiosulfate ABC transporter inner membrane subunit CysU [Inorganic ion transport and metabolism]
- cysP (b2425): thiosulfate/sulfate ABC transporter periplasmic binding protein CysP [Inorganic ion transport and metabolism]
- cysC (b2750): adenylyl-sulfate kinase [Nucleotide transport and metabolism]
- cysN (b2751): sulfate adenylyltransferase subunit 1 [Coenzyme transport and metabolism]
- cysD (b2752): sulfate adenylyltransferase subunit 2 [Coenzyme transport and metabolism]
- cysH (b2762): phosphoadenosine phosphosulfate reductase [Amino acid transport and metabolism]
- cysI (b2763): sulfite reductase, hemoprotein subunit [Coenzyme transport and metabolism]
- cysJ (b2764): sulfite reductase, flavoprotein subunit [Amino acid transport and metabolism]
- sbp (b3917): sulfate/thiosulfate ABC transporter periplasmic binding protein Sbp [Inorganic ion transport and metabolism]

Regulator: CysB
Function: Inorganic sulfate assimilation
Category: Amino Acid and Nucleotide Biosynthesis
Overlap with the known regulon: precision 76%, recall 52%
